LHFPL1 (Homo sapiens): relations recorded in MSigDB transcription factor motif sets

LHFPL1 has its expression controlled by ALX1; AR; ATP12A; ETS2; FOXA1; FOXO4; GATA4; HMX1; PAX4; PAX6; PAX8; REPIN1; TRAF4.